Gene set: RNA polymerase II CTD heptapeptide repeat phosphatase activity
Species: Homo sapiens
Database: Harmonizome dataset GO Molecular Function Annotations 2025
Link: http://amigo.geneontology.org/amigo/term/GO:0008420
Set type: molecular function
Association: gene-molecular function associations from curated gene annotations
Measurement: association by literature curation

Genes (13):
CTDP1 CTDSP1 CTDSP2 CTDSPL CTDSPL2 RPAP2 SSU72 SSU72L1 SSU72L2 SSU72L3 SSU72L4 SSU72L5 SSU72L6
